Compound: sulfaquinoxaline
Species: Homo sapiens
Database: DSigDB
Evidence: text mining of abstracts

Genes named with it (1):
- ABO (ABO, alpha 1-3-N-acetylgalactosaminyltransferase and alpha 1-3-galactosyltransferase): PMID 19709392, 24689681, 21086783, 21572714, 20557678
